Organism: Mus musculus
Source: Gene Ontology annotations
Aspect: biological process
Evidence codes: IEA electronic annotation; ISO sequence orthology

Genes annotated directly (2):
- Dmgdh (dimethylglycine dehydrogenase precursor): involved in, IEA; ISO
- Sardh (sarcosine dehydrogenase): involved in, ISO

GO term: choline catabolic process
The chemical reactions and pathways resulting in the breakdown of choline (2-hydroxyethyltrimethylammonium), an amino alcohol that occurs widely in living organisms as a constituent of certain types of phospholipids and in the neurotransmitter acetylcholine.
Identifier: GO:0042426
Synonyms: choline breakdown; choline catabolism; choline degradation
Parent terms: is a choline metabolic process; is a biogenic amine catabolic process
